DNA strand elongation
Sus scrofa, Gene Ontology annotations

The DNA metabolic process in which an existing DNA strand is extended by activities including the addition of nucleotides to the 3' end of the strand.

Identifier: GO:0022616
Parent terms: is a DNA metabolic process
Child terms with annotated genes: DNA strand elongation involved in DNA replication (14); telomeric 3' overhang formation (3)
Aspect: biological process
Evidence codes: IEA electronic annotation

Genes annotated directly (1):
- TERT (telomerase reverse transcriptase): involved in, IEA

Further genes annotated to more specific terms (17):
A0A8W4F847 DCLRE1B DNA2 GINS1 LIG1 LIG3 MCM3 MCM7 MRE11 PCNA POLA1 POLD2 POLD3 POLE POLE3 RAD50 RFC3
